ribonuclease P complex
Candida parapsilosis CDC317, Gene Ontology annotations

A ribonucleoprotein complex that catalyzes cleavage of the leader sequence of precursor tRNAs (pre-tRNAs), generating the mature 5' end of tRNAs.

Identifier: GO:0030677
Synonyms: RNase P complex
Parent terms: is a endoribonuclease complex; is a ribonucleoprotein complex
Child terms with annotated genes: multimeric ribonuclease P complex (1)
Aspect: cellular component
Evidence codes: IEA electronic annotation

Genes annotated directly (2):
- CPAR2_103500 (RNA-binding protein): part of, IEA
- CPAR2_802420 (ribonuclease P/MRP protein subunit): part of, IEA

Further genes annotated to more specific terms (1):
CPAR2_201750
